Disease: desmoplastic small round cell tumor
Species: Homo sapiens
Database: Rat Genome Database disease ontology annotations
Description: A small cell sarcoma that is characterized by a recurrent chromosomal translocation t(11;22)(p13;q12) and the presence of small round cells in a desmoplastic stroma. It usually affects children and young adults. The most common site of involvement is the abdomen. Patients usually present with abdominal distention, pain, ascites, and a palpable abdominal mass.
Identifier: DOID:6785
Synonyms: desmoplastic small cell tumor; desmoplastic small-cell tumors; desmoplastic small round-cell neoplasm
Parent terms: is a small cell sarcoma
Evidence codes: IAGP association of genotype and phenotype

Genes annotated directly (1):
- TERT (telomerase reverse transcriptase): IAGP from ClinVar PMID:23348503
